Organism: Saccharomyces cerevisiae S288C
Source: Saccharomyces Genome Database phenotype annotations

Genes whose perturbation gives this phenotype (3):
- ERG6 (sterol 24-C-methyltransferase): null, classical genetics, catechol (1.6mg/ml), 2.48-fold decrease in the levels of glutathione disulfide in the null mutant compared to a 4.53-fold PMID:38450166
- GND1 (phosphogluconate dehydrogenase (decarboxylating) GND1): null, classical genetics, glucose-containing, decreased levels of glutathione disulfide in the null mutant compared to wt after 12 hours in glucos PMID:39273244
- SNF1 (AMP-activated serine/threonine-protein kinase catalytic subunit SNF1): null, classical genetics PMID:23472170

Phenotype: chemical compound accumulation: decreased (glutathione disulfide)
Parent terms: is a chemical compound accumulation: decreased
